mmu-miR-429-3p
Mus musculus, DIANA-TarBase v9

Targets supported by HITS-CLIP (174):
Abcc5, Abhd17b, Actr2, Aftph, Ahnak, Akap9, Ankrd44, Ankrd52, Appbp2, Arhgdia, Arl5a, Asap1, Atg16l1, Atp11c, Atp2a2, Atp6v0b, Atp6v1b2, Atp7a, Bbx, Bhlhe41, Birc6, Bod1l, Brd1, Brwd1, C9orf72,
Cab39, Cadm1, Camsap2, Cbl, Cdc23, Cdk17, Cebpd, Celf1, Chd1, Chd9, Cited2, Clcn5, Clip1, Cmc1, Cpeb4, Cpsf6, Crebbp, Cwc15, Cyfip1, D5Ertd579e, Dab2, Dcun1d3, Ddx3x, Dennd1b, Dgkd,
Dot1l, Eif5b, Ensa, Extl3, Fam168b, Fam219a, Fem1c, Frmd4a, Fxr2, Galnt7, Gm49339, Gyg1, Heatr5a, Herc2, Hipk1, Hipk3, Hivep3, Hmg20a, Iars1, Ier5, Iqgap1, Irs2, Jmjd1c, Kctd12, Kdm6a,
Kmt2c, Lnpep, Ly86, Lyst, Mbnl1, Med1, Med6, Met, Mga, Mocs2, Mre11a, Msn, mt-Nd5, Naa15, Nav1, Nckap1l, Ncoa2, Nek9, Nsd1, Nup214, Otud1, Otud4, P2ry6, Paxbp1, Pcdh7,
Pde8a, Phf12, Phlpp1, Phlpp2, Pik3r1, Pogz, Ppip5k1, Ppp1r18, Ppp2ca, Ppp2r5a, Prrc2c, Pten, Pum2, Pum3, Pwwp2a, Qki, R3hdm1, Rabgap1, Ranbp2, Rapgef2, Rbm12, Rcbtb2, Rtn4, Sdad1, Secisbp2l,
Sfpq, Sh3bgrl, Sh3glb1, Sidt2, Slc20a1, Slc30a5, Slc30a7, Slc4a7, Slc66a3, Snrnp200, Snx9, Spast, Spopl, Srbd1, Stx12, Tardbp, Tcf4, Tet2, Tfip11, Tfrc, Tial1, Tmed5, Tmem243, Tnrc6a, Top1,
Trim33, Trpm7, Tsn, Uba3, Ubc, Ube2w, Ubn2, Usp25, Usp6nl, Vps13c, Vps35, Wapl, Washc5, Wdfy3, Wdr82, Wnk1, Xiap, Ypel5, Zc3h12c, Zfp217, Zfp516, Zfp54, Zfp943, Zyg11b

Targets supported by HITS-CLIP, Luciferase Reporter Assay, qPCR (1):
Zeb2

Targets supported by Luciferase Reporter Assay, qPCR (1):
Zeb1
